Organism: Rattus norvegicus
Source: miEAA, GO Annotations indirect mature

microRNAs (1):
rno-miR-181c-5p

microRNA set: electron transport coupled proton transport (GO:0015990)
